Gene list: pias1 chip-seq VCaP
Species: Homo sapiens
Database: Enrichr library Enrichr Users Contributed Lists 2020
Set type: gene lists contributed by users
Resource: https://maayanlab.cloud/Enrichr

Genes (1287):
AASDH, ABCA1, ABCA12, ABCA13, ABCB4, ABCB5, ABCC1, ABCC4, ABCD3, ABHD2, ABLIM2, ACACA, ACER2, ACMSD, ACO1, ACSL3, ACTBL2, ACTL7B, ACTR3, ACVR2A, ADAM17, ADAM2, ADAM9, ADAMTS15, ADAMTS5,
ADAMTS8, ADARB1, ADCY2, ADCYAP1, ADNP, ADRA2A, ADRB2, AEBP2, AFF3, AGBL1, AGTPBP1, AGTR1, AHNAK, AKAP1, AKAP12, AKAP6, AKAP9, AKR1D1, AKT3, ALDH1A1, ALDH1L1, ALDH8A1, ALKBH3, ALLC, ALPK2,
ALS2CL, ALX4, AMACR, AMELX, AMELY, AMN, AMOTL1, AMY1A, AMY1B, AMY1C, AMY2A, AMY2B, ANGPT1, ANGPT2, ANK3, ANKFY1, ANKH, ANKRD28, ANKRD29, ANKRD50, ANKS1B, ANO3, ANTXR2, ANXA1, ANXA5,
API5, APLF, APOD, APP, ARAP2, ARHGAP28, ARID5B, ARL4A, ARMC1, ARSJ, ASB9, ASCC3, ASIP, ASPH, ATAD2B, ATF1, ATF6, ATOH1, ATOH8, ATP1A1, ATP2B1, ATP2C1, ATP6V1E1, ATP7B, ATP8A1,
ATP8A2, ATP8B1, ATP8B4, ATPAF1, ATRX, ATXN10, ATXN2, ATXN7L1, AUTS2, AWAT2, B3GALNT1, B3GALT2, B3GAT1, B3GAT2, B4GALNT3, BACH2, BANK1, BATF, BBS4, BCAP29, BCL10, BCL2L13, BCL6, BDNF, BEND5,
BFSP2, BICC1, BIRC5, BMPER, BMPR1B, BMX, BNC2, BRD2, BRF2, BRMS1L, BTBD3, BTBD9, BTG1, C1QTNF3, C5, C8B, C8orf44-SGK3, CA1, CA10, CA12, CABP5, CACNA1E, CACNA2D1, CADM2, CALML3,
CAMK1D, CAMK1G, CAMKK2, CAMP, CAND1, CAPZA2, CAPZB, CARD11, CASP2, CBFA2T2, CBLN4, CCDC141, CCDC40, CCDC54, CCDC9, CCDC90B, CCDC91, CCK, CCKBR, CCNC, CCNL1, CD180, CD36, CD44, CD93,
CDC123, CDC42EP4, CDC7, CDCA7L, CDH12, CDH2, CDH7, CDK1, CDK14, CDK2AP2, CDK5R1, CDKAL1, CDKN2A, CDKN2AIP, CDKN2B, CDO1, CDYL2, CEBPD, CEP120, CEP192, CEP350, CFTR, CGRRF1, CHCHD5, CHD6,
CHKA, CHM, CHMP2B, CHORDC1, CHRFAM7A, CHRM3, CHRNA1, CHRNA7, CHST2, CHSY1, CLDN14, CLDN5, CLDN8, CLGN, CLIP4, CLK3, CMAS, CNOT2, CNR1, CNTN3, CNTN4, CNTN6, CNTNAP5, COBL, COBLL1,
COG6, COL12A1, COL14A1, COX18, CPA6, CPEB2, CPEB4, CPM, CPNE8, CRADD, CREB3L2, CREB5, CRIM1, CRISP1, CRISP2, CRTC1, CRYAA, CSMD2, CSNK1G3, CTDSPL, CTNNA2, CTNNB1, CTTNBP2, CTXN3, CUX2,
CWC22, CXADR, CXCL1, CXCL13, CXCL2, CXCL3, CXCL5, CXCL6, CYB5A, CYB5R2, CYP3A43, CYP3A5, CYP4F22, CYP51A1, DAAM1, DAB2, DACT2, DCUN1D5, DDX18, DECR1, DENND1A, DENND1B, DENND5B, DEPDC1, DERA,
DGKB, DHFR, DHFR2, DHODH, DIO2, DIO3OS, DIRAS2, DISC1, DISP1, DLG2, DLGAP1, DLGAP2, DLX1, DLX5, DMRTA1, DNAH5, DNAL1, DNASE2B, DNER, DOCK4, DOCK5, DOK5, DOK6, DPP4, DPPA3,
DPYD, DSC3, DSCAM, DSG4, DST, DTHD1, DUS4L, DUSP19, DUSP4, DYNC1I1, DYRK1A, E2F7, EAF2, ECE1, EDAR, EDC3, EDEM1, EEF2K, EFHD1, EFNA5, EFR3A, EIF3H, ELAVL2, ELL2, ELMO1,
ELOVL2, ELOVL7, EMP2, ENDOD1, ENOX1, ENOX2, ENPP5, EPB41L4B, EPHA4, EPHA7, EPM2A, EPS8, ERC1, ERG, ERICH1, ERN1, ERRFI1, ESRRG, ETAA1, ETF1, ETNK1, ETS2, ETV1, ETV3, EVL,
EVX2, F5, F9, FABP5, FABP5P3, FABP7, FAM110B, FAM124B, FAM135A, FAM174B, FAM181B, FAM76B, FAS, FASN, FASTKD2, FBN2, FBXL14, FBXL3, FBXL5, FBXO15, FBXO2, FBXO46, FBXO7, FBXO8, FBXW2,
FBXW8, FCRL3, FCRL5, FEM1C, FEZF2, FGD4, FHDC1, FHIT, FIBCD1, FIG4, FILIP1L, FJX1, FKBP4, FKBP5, FLRT2, FLRT3, FMN1, FMN2, FMNL2, FNBP1L, FNIP2, FOXA1, FOXB2, FOXJ1, FOXJ2,
FOXO1, FRG1, FRK, FRMD4A, FRY, FRYL, FRZB, FSCB, FSHR, FUT8, FZD5, FZD8, G2E3, GADD45B, GADD45G, GAL, GALR1, GAP43, GAPT, GATA3, GATM, GBE1, GBX2, GCLC, GCM1,
GCNT3, GFOD2, GJA3, GJD2, GLI3, GLIS3, GNA12, GNAI1, GNAT3, GNPDA2, GOLGA4, GOLM1, GPAM, GPC5, GPC6, GPD2, GPR12, GPR45, GPR88, GRB10, GREB1, GREB1L, GREM1, GREM2, GRHL2,
GRHL3, GRHPR, GRID2, GRIK2, GRIN2B, GRIN3A, GRM7, GRWD1, GRXCR1, GSDMC, GSPT1, GTF2E2, GTF3C6, GUCY1B2, GUCY2GP, GXYLT1, GYPC, HAAO, HAPLN2, HDAC9, HDGFL1, HEBP2, HERC3, HES2, HES6,
HGD, HGF, HHAT, HHEX, HHLA1, HIF1A, HIF3A, HIPK2, HK1, HLA-DRA, HLCS, HMCN1, HMGA2, HMGB4, HMGXB3, HMGXB4, HOMER2, HOPX, HPGDS, HRH2, HRNR, HS3ST1, HS3ST4, HS6ST1, HSD17B6,
HSP90AB1, HSP90AB3P, HSPA12A, HSPA4, HSPBAP1, HSPH1, HTR1A, HTRA3, HUNK, HYLS1, IBSP, IFFO2, IFNGR1, IGF1, IGF1R, IGFBP1, IGFBP3, IHH, IKZF3, IL1R1, IL1R2, IL20RA, IL7R, IMMP2L, IMPG1,
INPP4B, INSC, INTS10, IP6K3, IPMK, IPO8, IQUB, IRAK1BP1, IRS1, IRS2, IRX3, IRX4, IRX5, ITGA4, ITGAV, ITGB3BP, ITIH5, JAG1, JAZF1, JPH1, JPH4, KANK1, KBTBD7, KCMF1, KCNAB1,
KCNC2, KCNE4, KCNG1, KCNH5, KCNIP1, KCNJ15, KCNJ2, KCNMA1, KCNMB2, KCNQ5, KCTD3, KDM4B, KDM4C, KIRREL3, KLC2, KLF3, KLF4, KLF9, KLHDC7A, KLHL14, KLHL2, KLHL20, KLHL26, KLHL29, KLHL31,
KLHL36, KLK1, KLK15, KRTAP19-1, KRTAP19-3, KRTAP19-5, KRTAP19-6, KRTAP9-2, KRTAP9-3, KRTAP9-4, KRTAP9-6, KRTAP9-7, KRTAP9-8, KRTAP9-9, KSR1, KYNU, L3MBTL4, LAMA1, LCLAT1, LCOR, LCTL, LDB3, LDLRAD3, LECT2, LEF1,
LEKR1, LEPROT, LGALS3, LGMN, LHX8, LIFR, LIMCH1, LIMS1, LIPF, LIX1, LMBR1, LMO7, LNPEP, LNX1, LONP2, LPP, LRIG1, LRIG3, LRP1B, LRP2BP, LRRC30, LRRC4C, LRRC69, LRRCC1, LRRN3,
LSM3, LYPLAL1, LYSMD4, LYZL1, LYZL2, MAB21L1, MACROD2, MAFB, MAGEB1, MAGEB2, MAGEB4, MAGI1, MAL2, MAML2, MAML3, MAN2A1, MAOA, MAOB, MAP1B, MAP1LC3B, MAP1LC3B2, MAP2K6, MAP6D1, MAP7D2, MAP9,
MAPK10, MARCKS, MAST4, MAT2B, MBD2, MBIP, MBOAT1, MBOAT2, MC2R, MCEE, MCF2L, MCHR1, MCTP2, MDH2, MEAF6, MECOM, MEGF10, MEIS1, MEP1A, MERTK, MGST1, MICAL2, MID1IP1, MIPOL1, MIR1-2,
MIR1249, MIR125B2, MIR135A2, MIR137, MIR145, MIR148A, MIR153-2, MIR222, MIR29B1, MIR30D, MIR32, MIR346, MIR744, MIR802, MIR874, MITF, MKI67, MKLN1, MKRN3, MLH1, MLPH, MMAA, MME, MMP24, MMRN2,
MN1, MRFAP1, MRFAP1L1, MRPS28, MRPS33, MSGN1, MSI2, MTERF1, MTHFS, MTMR3, MTNR1A, MTNR1B, MUSK, MYBL1, MYBL2, MYBPC1, MYF6, MYO10, MYO16, MYO1B, MYO3B, MYO6, MYOF, MYRIP, NAA20,
NAALADL2, NAF1, NAMPT, NAPA, NAT1, NAT2, NAV3, NDRG1, NDUFB4, NDUFC2, NDUFC2-KCTD14, NEBL, NEDD4L, NEK10, NELL1, NFIA, NFIB, NFIX, NFKBIA, NHSL1, NISCH, NKAIN3, NKX3-1, NLGN4X, NLGN4Y,
NNMT, NOL4, NOS1, NPAS3, NPBWR1, NPFFR2, NPHP4, NPNT, NPVF, NPY2R, NR1I2, NR2E3, NR3C2, NR4A2, NR5A2, NRG4, NRSN1, NRXN3, NSMAF, NT5C1B, NT5C1B-RDH14, NTM, NTRK2, NUDT16, NUDT3,
NUDT9, NUFIP1, NUP35, NXPH2, OCA2, OCRL, ODC1, OLA1, OLFM4, OLIG3, OPCML, OPRK1, OR11G2, OR2K2, OSBPL1A, OSBPL6, OSR1, OTOL1, OTUD7B, OXSM, PACRGL, PACSIN1, PACSIN2, PALLD, PAPPA2,
PARD3, PARK7, PARP12, PARVA, PAX1, PBX1, PCCB, PCDH7, PCSK1, PCYT1B, PDE4B, PDE8A, PDE8B, PDE9A, PDGFA, PDK4, PDLIM5, PDZD2, PDZRN3, PEA15, PELO, PEX10, PEX14, PEX2, PF4,
PF4V1, PFKFB3, PGBD5, PHACTR3, PHF14, PHF19, PHLDB2, PIAS1, PICALM, PIGP, PIGY, PIK3C3, PIK3CG, PIK3R1, PKDCC, PKIA, PLA2G4A, PLA2G4E, PLA2G5, PLCB1, PLCXD2, PLCXD3, PLD5, PLEKHF2, PLEKHG6,
PLIN2, PLOD2, PLXDC2, PMEPA1, PNKD, PNLIP, PODXL, POM121L12, POT1, POU3F4, POU5F1, POU5F1B, PPARA, PPARGC1B, PPFIBP2, PPM1B, PPM1H, PPP1CB, PPP1R12A, PPP1R3G, PPP3CA, PPP4R4, PRDM10, PRELID2, PREP,
PRICKLE1, PRICKLE2, PRKCA, PRKX, PRKY, PRMT6, PROCR, PROM1, PRR16, PRR5, PRRC1, PSAT1, PSCA, PSMB4, PSMD5, PSMG1, PTBP2, PTGER4, PTGFR, PTN, PTPN13, PTPN9, PTPRB, PTPRJ, PTPRT,
PTPRU, PUM2, PXDN, QTMAN, RAB1A, RAB20, RAB21, RAB27A, RAB3B, RAB3C, RAB4A, RAD51AP2, RAD52, RAI14, RAI2, RALBP1, RALGAPA2, RALY, RALYL, RANBP3L, RAP1GAP, RAP2C, RAPGEF2, RAPGEF5, RASAL2,
RASEF, RASL10B, RASSF3, RBBP8, RBM45, RBM46, RBM47, RBMS1, RBMS3, RBPJ, RCBTB1, RD3, RDH10, RDX, REEP3, REG3A, REG3G, REP15, RERE, RERG, RFC3, RFFL, RFPL4B, RFTN2, RFX6,
RGMB, RGS2, RGS22, RGS7, RHAG, RHOB, RHOBTB1, RHOBTB2, RHOBTB3, RHOU, RHPN2, RHPN2P1, RIMBP2, RIPPLY2, RIT2, RND3, RNF144A, RNF145, RNF148, RNF150, RNF2, RNF24, ROBO2, ROR1, RORA,
ROS1, RPP40, RPRD1A, RPS24, RPS29, RPS6KA2, RPS6KA3, RPTOR, RSBN1L, RSPO3, RTN1, RUNX1T1, RWDD3, RYR3, SACK1B, SALL3, SAMD12, SAMD8, SASH1, SCARB2, SCEL, SCFD2, SCGN, SEC11C, SEC16B,
SEC24B, SEL1L, SEMA3A, SEMA3C, SERP2, SERTAD2, SESN1, SESN3, SETBP1, SGCD, SGK1, SGK3, SH3GL2, SH3PXD2B, SH3RF1, SH3RF2, SH3TC2, SHANK2, SHPRH, SHROOM3, SIM2, SIPA1L2, SIRPA, SIRT1, SKI,
SLAIN2, SLC10A2, SLC13A1, SLC14A1, SLC15A5, SLC16A6, SLC19A1, SLC22A1, SLC22A15, SLC22A16, SLC25A13, SLC25A20, SLC25A33, SLC26A3, SLC26A5, SLC28A1, SLC35B4, SLC35F3, SLC36A1, SLC36A4, SLC38A2, SLC38A4, SLC39A10, SLC39A11, SLC41A1,
SLC43A1, SLC44A3, SLC45A1, SLC45A2, SLC45A3, SLC4A3, SLC6A15, SLC6A3, SLC6A5, SLC7A9, SLC8A1, SLCO1A2, SLCO4C1, SLCO5A1, SLITRK5, SLITRK6, SLK, SMAP1, SMARCA1, SMOC1, SMOC2, SMS, SMYD3, SNAI2, SNAP91,
SND1, SNX19, SNX25, SORBS2, SORCS3, SOX4, SOX6, SOX9, SPAG6, SPAM1, SPATA7, SPDEF, SPEF2, SPOCK1, SPOCK3, SRD5A1, SRP9, SRPK2, SS18, SSPN, SSR3, ST18, ST3GAL1, ST3GAL4, ST6GAL2,
ST6GALNAC3, ST6GALNAC5, STAU2, STEAP2, STEAP4, STK31, STK39, STMN4, STRBP, SUCLG2, SULT1B1, SULT1C3, SULT1C4, SV2B, SVIP, SYK, SYN3, TAB2, TAC1, TACC2, TACR1, TANC1, TANC2, TANK, TAOK3,
TAX1BP1, TBC1D14, TBC1D22B, TBC1D4, TBC1D5, TBC1D8, TBC1D9B, TBCEL, TBL1XR1, TBX15, TBX4, TCHHL1, TFCP2L1, TFEC, TG, TGFB2, TGFBR2, TGM2, THAP4, THOC5, THRAP3, THRB, THSD1, THSD7A, TIGD2,
TIMP3, TIPARP, TJP1, TLE1, TLE4, TLN2, TLR4, TM2D1, TM4SF4, TM9SF3, TMC1, TMCC3, TMEFF2, TMEM100, TMEM11, TMEM132B, TMEM17, TMEM170B, TMEM200A, TMEM61, TMEM68, TMPO, TMPRSS11F, TMPRSS15, TMPRSS2,
TMPRSS3, TMTC2, TMTC3, TNFAIP2, TNFAIP3, TNFRSF11B, TNFRSF19, TNFSF10, TNFSF13B, TNFSF8, TNP1, TOB1, TOX, TOX3, TPD52, TPH2, TPK1, TPM1, TPRA1, TPRG1, TRAF1, TRIB2, TRIM14, TRIM33, TRIM36,
TRIM52, TRIM63, TRIML1, TRIO, TRIT1, TRPA1, TRPC7, TRPM1, TRPM8, TRPS1, TRPV6, TSHZ2, TSHZ3, TSN, TSPAN12, TSPYL5, TTC12, TTC8, TUBD1, TUT1, TXNDC16, UAP1, UBAC1, UBE2E1, UBE2E3,
UBE2G1, UBXN2B, UCHL1, UCK2, UGT8, UNC13B, UNC13C, UNC5C, UNC5D, UPP1, USP28, USP43, USP54, UTP14A, UTP14C, UTP18, UTRN, VAC14, VANGL1, VAPA, VAV3, VCL, VLDLR, VPS13C, VPS26B,
VPS33B, VPS4A, WDFY2, WDR11, WDR7, WNT16, WNT5A, WT1, WWC2, WWOX, WWP1, XKR9, XRN2, XYLT1, YTHDF1, ZAR1, ZBED3, ZBTB1, ZBTB10, ZBTB16, ZBTB20, ZBTB24, ZBTB8B, ZCWPW2, ZFAND5,
ZFHX3, ZMYND11, ZNF365, ZNF516, ZNF518B, ZNF536, ZNF608, ZNF652, ZNF703, ZNF706, ZPLD1, ZWINT
